Organism: Rattus norvegicus
Source: Gene Ontology annotations
Aspect: biological process
Evidence codes: IMP mutant phenotype; ISO sequence orthology

Genes annotated directly (7):
- Capn10 (calpain 10): acts upstream of or within, ISO
- Spop (speckle type BTB/POZ protein): acts upstream of or within, ISO
- Hdac1 (histone deacetylase 1): involved in, IMP PMID:22772764
- Eif2s1 (eukaryotic translation initiation factor 2 subunit alpha): involved in, IMP PMID:17158450
- Isl1 (ISL LIM homeobox 1): involved in, IMP PMID:30341898
- Hdac3 (histone deacetylase 3): involved in, IMP PMID:22772764
- Ager (advanced glycosylation end product-specific receptor): involved in, IMP PMID:21111711

GO term: positive regulation of type B pancreatic cell apoptotic process
Any process that activates or increases the frequency, rate or extent of type B pancreatic cell apoptotic process.
Identifier: GO:2000676
Synonyms: positive regulation of pancreatic B cell apoptosis; positive regulation of pancreatic beta cell apoptosis
Parent terms: is a positive regulation of epithelial cell apoptotic process; is a regulation of type B pancreatic cell apoptotic process
Regulates: positively regulates type B pancreatic cell apoptotic process
